# REST

Organism: Homo sapiens
Source: Harmonizome dataset Pathway Commons Protein-Protein Interactions
Set type: interacting protein
Association: protein-protein associations from low-throughput or high-throughput protein-protein interaction data
Measurement: association by data aggregation

RE1-silencing transcription factor. This gene encodes a transcriptional repressor that represses neuronal genes in non-neuronal tissues. It is a member of the Kruppel-type zinc finger transcription factor family. It represses transcription by binding a DNA sequence element called the neuron-restrictive silencer element. The protein is also found in undifferentiated neuronal progenitor cells and it is thought that this repressor may act as a master negative regular of neurogenesis. Alternatively spliced transcript variants have been described [provided by RefSeq, Jul 2010] (NCBI Entrez Gene Database, 5978)

Genes (72):
BTRC, CBX3, CDYL, CSNK1E, CTDSP1, CUL1, E2F6, EHMT2, EIF4A3, FBXW11, FBXW2, FBXW4, FBXW5, FBXW7, FBXW8, GRIA2, GTF2B, H2AC1, H2AC12, H2AC13, H2AC14, H2AC19, H2AC20, H2AC21, H2AC25,
H2AC4, H2AC6, H2AC7, H2BC1, H2BC11, H2BC12, H2BC13, H2BC14, H2BC15, H2BC17, H2BC18, H2BC21, H2BC26, H2BC3, H2BC5, H2BC7, H2BC9, H3C15, H3C2, H4C6, HDAC1, HDAC2, HDAC4, HDAC5, HTT,
KDM5C, L3MBTL1, MAX, MGA, MMP16, NCOR1, NEDD8, RCOR1, RING1, RNF2, RPS27A, SIN3A, SIN3B, SMARCA4, SMARCC2, SMARCE1, SP1, SUB1, TBP, TERF2, TFDP1, UBC

Link: http://www.ncbi.nlm.nih.gov/gene/5978
